Gene set: NLRP7
Species: Homo sapiens
Database: Harmonizome dataset Pathway Commons Protein-Protein Interactions
Description: NLR family, pyrin domain containing 7. This gene encodes a member of the NACHT, leucine rich repeat, and PYD containing (NLRP) protein family. It has an N-terminal pyrin domain, followed by a NACHT domain, a NACHT-associated domain (NAD), and a C-terminal leucine-rich repeat (LRR) region. NLRP proteins are implicated in the activation of proinflammatory caspases through multiprotein complexes called inflammasomes. This gene may act as a feedback regulator of caspase-1-dependent interleukin 1-beta secretion. Alternative splicing results in multiple transcript variants encoding different isoforms. [provided by RefSeq, Jul 2008] (NCBI Entrez Gene Database, 199713)
Link: http://www.ncbi.nlm.nih.gov/gene/199713
Set type: interacting protein
Association: protein-protein associations from low-throughput or high-throughput protein-protein interaction data
Measurement: association by data aggregation

Genes (2):
UBC, FAF1
